GO term: regulation of cardiac muscle cell contraction
Species: Bos taurus
Database: Gene Ontology annotations
Description: Any process that modulates the frequency, rate or extent of cardiac muscle cell contraction.
Identifier: GO:0086004
Parent terms: is a regulation of cardiac muscle contraction; is a regulation of actin filament-based movement
Regulates: regulates cardiac muscle cell contraction
Child terms with annotated genes: regulation of cardiac muscle cell action potential involved in regulation of contraction (3); regulation of atrial cardiac muscle cell action potential (3); regulation of ventricular cardiac muscle cell action potential (6); positive regulation of cardiac muscle cell contraction (2)
Aspect: biological process
Evidence codes: IEA electronic annotation

Genes annotated directly (3):
- ANK2 (ankyrin 2): involved in, IEA
- PLN (phospholamban): involved in, IEA
- SCN5A (sodium voltage-gated channel alpha subunit 5): involved in, IEA

Further genes annotated to more specific terms (12):
ADRB2 AKAP9 ATP2A1 CAV3 CTNNA3 DSC2 DSP GJA5 HCN4 JUP RYR2 TRPM4
